Organism: Rattus norvegicus
Source: Gene Ontology annotations
Aspect: molecular function
Evidence codes: IDA direct assay; ISO sequence orthology

Genes annotated directly (1):
- Tmlhe: enables, IDA PMID:11431483; ISO

Shown not to apply (1):
- Tmlhe : enables, ISO

GO term: trimethyllysine dioxygenase activity
Catalysis of the reaction: 2-oxoglutarate + N(6),N(6),N(6)-trimethyl-L-lysine + O2 = 3-hydroxy-N(6),N(6),N(6)-trimethyl-L-lysine + CO2 + succinate.
Identifier: GO:0050353
Parent terms: is a 2-oxoglutarate-dependent dioxygenase activity
